Organism: Mus musculus (genes given as human orthologs)
Source: Harmonizome dataset JASPAR Predicted Mouse Transcription Factor Targets 2025
Set type: transcription factor
Association: target gene-transcription factor associations predicted using known transcription factor binding site motifs
Measurement: association by computational motif search

Genes (2500):
SYCP3, SPIN2B, PRAMEF7, VN1R5, DEFA6, PRL, ZNF34, FBXW12, KRTAP4-5, KLK1, H2AL3, OR8K3, MSANTD5, OR4C15, CLDN34, OR5P2, CYP3A5, MAGEA10, SPOP, OR2AG2, MRGPRX1, ZNF429, OR5B3, EIF1AY, SERPINB9,
GZMB, IFNA7, ALYREF, GBP6, OR4X2, FAM9B, OR4A16, RDH16, TAS2R14, SSX4B, LY6S, CD300LF, POTEA, RNF26, RBMY1D, ZNF845, FPR2, OR7E24, CSTA, SIRPB1, OR5H15, OAS1, OR8G5, OR10AG1, CCL21,
SLC22A9, MAGEB6, SERPINB6, PCDHB5, TRIM5, RNASE3, OR2T5, CWC22, GSDMA, PRSS2, SULT2A1, CES2, HSD3B1, SERPINA1, OR14C36, OR2H1, OR5AN1, REG1B, CLEC2D, CD200R1, OBP2B, TCL1B, ERVFRD-1, OR4B1, SLFN12L,
KLRC1, CES1, TAS2R10, SPATA31F1, PRR23B, LOC107987479, ZNF724, UGT1A7, SERPINA3, VN1R4, SLCO1A2, S100A9, BCL2A1, SPNS1, AADACL4, KRTAP4-3, APOL3, SGPP2, OR10A3, H2AB2, OR14A2, KRTAP10-11, OR2Y1, FMO4, HRNR,
CD209, CELA3A, BGLAP, CYP4F2, LILRB5, OR10AD1, OR8H3, OR2D2, ZNF233, ACOT1, OR5D18, SLC38A1, KRTAP4-1, CYP4F8, SRP54, CDC5L, OR4C46, TSPAN32, CDH17, NLRP4, AOC1, OR9I1, C4A, MS4A6A, CXCL3,
KRTAP13-3, ZNF780A, CLEC4C, H2BC13, SPAM1, OR7A17, ANO1, KRT33A, OR2AJ1, SERPINB3, C1R, OR5T2, OR5V1, GPR55, OR7G1, H4C15, SLC60A2, HSPE1, ATP1A4, TRIM6-TRIM34, DDX59-AS1, OR5K3, OR7G2, OR10Q1, OR1N1,
NUDT16, TMEM92, PAM16, ZMYND15, PCDHA9, SLC48A1, SKIC2, AKR1B10, MMP1, TAS2R13, BLVRA, LAMTOR5, GIPR, CDC34, ATAT1, POLR1A, DNAH7, OR1J1, IRGM, OR10H2, CCL27, KANTR, KRTAP3-3, UPK3B, OR4F17,
NAT8, PHF11, TRIM72, OR2A1, IDI2, KIF18A, METTL15, PPP2R3C, OR56A4, SLC6A20, TNFRSF10D, PZP, CALML5, SLC9A7, ECI2, NELFE, REG1A, CRB3, GIMAP5, PNKD, ZNF169, KIF24, OR51Q1, ALDH1A1, OR3A1,
PLSCR1, AKAP9, SLC39A13, STK4, SGO2, OR4K15, DCUN1D1, HAVCR1, DPEP2, KLRB1, CBR1, PRDX5, TBC1D2B, LHFPL3, CLCA4, ERLIN2, ACP4, FER1L5, CCDC178, ACAD10, OR5M9, OR11H7, TPSB2, FAM177A1, LNX1,
DPEP3, ACRV1, LCE5A, MTFR1, PMPCB, CDH19, ADAM20, LPA, NLRP1, DNASE2, NANOS3, SLITRK2, GSTP1, KCNH8, STK24, DHRS7, TRMU, BCL11B, RAB3B, EBPL, DPH1, CSTB, KCTD11, TBL2, HLA-DMB,
OPN1MW3, OR5B12, TCEAL6, TP53RK, RILPL2, TFF1, CNTROB, GRK3, NLRP9, GPR34, LDLR, NUDT2, PPP4R3C, RNF7, KRTAP4-12, CYP2A7, GSTM1, CCNI, IL10, GPNMB, PLCB2, BRDT, ZNF791, AAMP, PPP1R1C,
ITIH5, SPCS3, OR4C11, OR10G3, DEFB118, SOAT2, MTA1, OR5F1, IFNL2, RAMAC, OR5AL1, OR4C3, ZNF260, KMT5A, OR2A14, VWA3B, CCDC120, SLC6A11, SIGLEC16, OR51B6, ATP1A3, ST8SIA3, BAG3, LIN37, ENO1,
ADH6, RAB7A, SCO2, LRP12, PPP1R14D, OR5K4, IDH3B, HSD17B7, SLC22A13, LPIN2, LRRC18, P2RX7, PGAP1, ZDHHC9, TEX47, SPOCK3, MMACHC, CS, CCR1, TNNI3, OR2C1, TMBIM1, EIF5A2, TMEM131, TINAGL1,
CHGA, OR5P3, CABP2, TPGS1, HACD4, RFC2, KBTBD4, FAM110C, SERPINB1, CYP4F12, TRAPPC12, OR4C45, OR4F15, OR4C16, SOX6, EIPR1, SEC24C, OR6A2, ACOT9, BRINP3, ZNF747, HSPA12B, KHDC1L, TIMP4, VMAC,
AIFM2, ZFP37, TCAIM, OR52R1, OR10G9, INS, VTA1, OR5K2, SLC27A1, TUBB, VPREB1, TAS2R3, OR5D14, SOX30, RAG2, PIKFYVE, LCT, TEDDM1, ZFAT, IL17F, MYO7A, LMBR1, HAX1, CASQ1, KIR2DL4,
AK1, PSTPIP1, ODF1, NMT1, MPEG1, SLC51A, PCDHB16, IL25, OR2W1, RRP1B, OR8B12, SEMG2, DNMT3B, LPCAT1, CBY2, ECHDC3, SPRR3, LYNX1, CAPZA1, CCDC93, OR1A2, CDC37, MLST8, CCNDBP1, AGPAT5,
RNASE1, FGF9, C8A, LZIC, NMNAT1, PSMB11, AURKAIP1, MYDGF, FZR1, SDHAF1, MYO1E, OR5M3, TMEM147, FOXN4, ARHGAP19, DYTN, ECRG4, CDK4, ELOF1, DNAJC8, SPATA45, ODAD2, DMTF1, NOM1, SLC6A8,
ODF2L, IP6K3, PCDHB12, ZNF561, DSCAM, DEFB132, LBP, SULT1E1, KCNJ14, FAM135A, OR51T1, PM20D1, TAGAP, SLC9A8, NYX, WRN, TMEM80, DEAF1, PRR33, ATP5MJ, LOC105378220, MALL, TTF2, IFT70B, SLCO1B1,
SNRPA1, CD207, OR52A5, OR6B3, MPP7, REP15, BLM, PADI1, YWHAZ, GPR142, ISOC2, GPR31, MYO15B, LRTM3, ZBTB43, SMIM19, SLC20A2, ITIH3, OR10A2, GADD45GIP1, SLC5A4, IPCEF1, PXMP2, RHOG, MTFR2,
JAGN1, CES3, NDUFS3, TIMM50, ENTPD4, PXDN, BPIFA1, SLC23A1, DQX1, OXCT1, RBMXL1, CCDC33, ADD2, VIL1, ARHGEF16, FBXL19, MSANTD4, BRAF, NR1I3, PPY, KRTAP5-11, DDTL, SELENOP, REG4, ALDH3B2,
PARD3, ABHD2, PLPPR3, IL7R, OR4C12, GMPPA, UBAC2, NPDC1, TRAPPC1, ACAA1, OR2W3, PTBP2, EQTN, SLC28A2, GPR26, TLE2, ERH, MNDA, UQCC6, OR9K2, CD4, H1-8, AARS2, PRSS55, CPXCR1,
UGT3A2, OR51G1, CTTNBP2NL, RORA, CSRP1, UCHL3, NDUFAB1, NCDN, TRAF4, DHDDS, TMCO6, STC1, CHORDC1, RBMX, SHOC1, PLSCR3, TPCN2, ZC3H12B, AMTN, ORM2, TGIF2LY, OR10K1, GTF3A, CRISP3, NMRAL1,
KANSL3, CERS1, ZNF721, EMB, MSGN1, CD244, CRISP2, PPP1R3A, PLAT, PPP6C, APH1B, FRG2C, CFP, FOXR2, SPOCK2, BOLA1, CRYBA4, NPAS1, LOC112694756, CYP27B1, ZCCHC13, BRMS1L, TIPRL, POLL, DPCD,
HAUS1, ATP5F1A, GOSR1, TEX50, KRTAP5-2, HECTD2, CYP17A1, SPINK9, NDRG4, CTAG1B, MED12, RCAN1, RBP7, MRPS35, TFEB, CHCHD1, CSF2RB, MPP3, LRRC69, NUDT17, SAXO5, SSUH2, OR8B4, KCNK4, APMAP,
SAYSD1, DMRTA2, MAPRE2, ASDURF, H2AC4, ACKR4, PRPF38B, RNF112, DRC10, TMEM208, EFCAB13, NDUFV3, XKRX, SCGB1D1, CDRT4, NSUN6, BHMT, OR8D2, PLA2G2A, CD300C, MYL3, GSDMC, UGT1A3, DEFB125, NOL6,
OR2AK2, SGK3, USP33, COX5B, ZNF775, ADAT3, CXXC1, SLAMF8, OR6C1, FLYWCH1, ALG12, MAP3K15, SENP2, SMIM20, NNT, TIPE2, PES1, TRIM16, CYP2J2, SNX27, KIF3C, CCDC188, PIP4P1, SOAT1, TRAPPC8,
COQ4, PHKG1, GPR82, FCAMR, FGG, SLC2A7, SECTM1, CYCS, MRPL13, SCD, CEP19, CYP19A1, SEC14L4, CDK5RAP1, ASPDH, DUSP21, FOXD1, BORCS8, EML4, TCEAL8, GRK1, DCST2, KBTBD11, TRMT10A, ZNF143,
TRIP6, DDI2, PCDHA2, PTDSS2, TFRC, SLC25A47, ACKR1, PFKFB4, FAM151B, FDXACB1, MEF2B, LETM2, PGF, SWT1, SEMA4B, PEX2, TLCD4, HOXB5, SLC25A34, RNF167, UQCR10, INPP5F, TBC1D17, AKT1S1, SP8,
PIP5KL1, CLEC11A, UNC13D, GABRA3, PLA2G4E, SMIM5, NQO2, NDRG3, ECHS1, ACTC1, ANKRD13D, SRD5A2, MDFIC, ATP6V1G3, EEF1A2, APBB3, DPH6, KY, TOMM7, ATP13A3, FAM237B, LSR, SPATA17, KLC4, KIF20B,
DNAAF6, GNB1, TMEM39A, DNAJB13, PLIN4, ADPRH, SPATA13, MRPS11, OR5AC2, MRPL34, SMUG1, WAS, OR10X1, TRIM54, SCGB3A2, THAP1, ARHGEF7, IL11RA, ALDH1B1, AGBL4, PPP1R21, DHRS2, AFG1L, SPOCK1, PAQR7,
APOC3, TRIM47, SLC26A5, KRT6C, EVA1C, PAOX, TROAP, SLC18B1, ATP6V1A, ZMYM5, DDC, NUTF2, TNIP1, TNRC6A, DSC3, ACTMAP, DNAH2, GPATCH3, CCDC68, PIP4K2C, AMOTL1, FOXR1, DYDC2, POLRMT, HBZ,
LIPK, TGDS, TXN2, POU3F4, MEIS3, VWC2, IARS1, PARN, FABP9, DEFB4B, EGFR, KLHL24, FRRS1, REEP1, CHAMP1, XRCC4, IL9R, TM6SF2, TIGAR, RPTN, RBMX2, ADCY8, OR6C2, STMND1, NUP54,
SPAG6, LMF1, SYNJ2BP, PTGIR, OTUD6A, GALP, GCNT3, CD101, CARD14, PROSER3, TMT1A, ASPN, DNAJC22, OR52E5, BCL2L14, CFC1B, RABL6, LRRC66, PDK4, IL36B, TAS2R46, PKN1, CFAP141, CRYBB2, MLLT10,
SACK1E, ZFP92, NPPC, MRPS31, CACNA1A, B3GNT9, OIP5, NUSAP1, ELP3, MOGAT2, HYDIN, PRKCB, SCUBE2, CA3, APBA2, LAMA4, COX6B1, OR2V1, MUC20, SUB1, ABI3, GTPBP4, VWA3A, MAD2L1BP, LLGL1,
PCDHGA10, TMEM179B, POLE2, OR5L1, RTL8C, LIG4, ABHD13, PTAR1, GNB3, AARS1, IPO13, DSG1, LIPG, PCSK1, OR2A2, TTLL8, SLC17A7, OR4D2, EMP1, MRPS34, MBLAC1, TNNT3, MYT1L, CHMP2A, CCDC62,
A3GALT2, AXIN2, ASGR2, CFAP45, UBQLN3, FSD2, SRRM3, AGXT, ATP5PD, FUNDC1, LRRC19, STK36, RNF25, MTIF3, MLXIPL, CPNE9, IL24, TXNRD2, PPP1R2C, MAGEC3, OR2AP1, EPB41L4A, STRA8, WDR17, SKA1,
UBA2, IL21, HAAO, HYAL4, RAB33B, SMCO2, SPATS2L, DIRAS1, PCDHB4, RASSF3, DEFB110, GDF15, ZNF892, FBLN2, SPATA46, CCDC22, HESX1, MS4A13, OR6C76, POC1A, PLG, ANO8, ACRBP, C5AR2, SPG21,
KIAA0586, PDGFRA, RYR1, ALAS1, AEN, TUBAL3, EIF4EBP3, PIN4, CLDND2, MTF2, FGD2, SH3GL2, OR51F1, HERC1, MX1, TAAR8, FES, ABCB8, NHLRC3, SYCP2, PRPSAP1, NSD1, SAP30BP, ACOXL, DCAKD,
VPS16, SPATA31H1, ABCC1, MAGEB5, SDR16C5, SMIM12, A4GNT, TTC16, ALDH18A1, DUSP28, TAAR2, OR4D10, SUMF2, ZYG11B, FAM178B, CPB1, CIB4, POLA2, SMIM1, PTPMT1, ABHD14B, CLDN9, ST7L, SMIM29, GPR141,
MPL, TAPBP, CFB, TTLL9, ABCD1, ANG, B3GNT7, PCED1A, EIF4EBP1, CENPT, KLK4, HBA2, MIMS2, C5, RGS1, ARHGAP6, ACTA2, NEK2, CEND1, HMMR, ERMARD, DYNLT2, AANAT, RAD54L, ATXN2,
SPINT4, MMP12, CPSF6, LIPC, OR10C1, CDHR5, CIB3, MRPS25, CNTLN, ARL13A, HELZ2, CLDN7, RFXANK, BUD13, SUSD2, RHEB, NDUFA9, DYNLT1, FUCA1, OR4C6, TFF3, SYS1, NAXD, MCRIP2, SPPL2A,
FRMPD4, UGT2A1, LAMA1, SLC25A45, SPAG11A, KAT2B, GPRC6A, SLC35B2, TFDP2, PRR32, OR8A1, CCDC30, TMEM144, ATP5F1C, CCDC42, MBD4, RMC1, IL23R, CCDC32, HTR1A, CHST1, ALDH1L1, TCHHL1, BOLA2B, KRTAP11-1,
PTRH2, CLEC1B, TRIM58, SLC11A2, MAFK, NUPR1, PLEKHH2, OR5A1, ELMOD3, RETSAT, SSTR5, RPS6KA5, RAB11FIP1, PDE6G, A2M, CFAP100, HSP90B1, PIGX, EMC9, PRPF39, RIMBP2, HSPB6, C1QTNF5, GDF3, OR9G9,
CLTRN, KRTAP26-1, SLC25A29, SAXO1, SLC25A2, CDAN1, KLF8, PDHX, MSL3B, TEX15, C6orf89, TMEM278, PKM, GALNT5, MMD, COX6A1, PCYT2, BARD1, OXNAD1, NDUFA2, RIPOR3, NEUROG1, SMIM35, COX7A2L, FXR1,
GPR180, DGKB, DDX59, ECSIT, LRTM1, SERPINC1, SLC35A4, GPR149, TBC1D21, OR4X1, TNP2, MRPL37, HAUS7, RETNLB, BUB1B, NUP160, POLR3K, L1TD1, POLG2, AIPL1, FXYD2, DMAP1, AGTR2, CERS4, HSPB2,
RHBDL2, FKBPL, DENND6B, RAB25, INTS14, DMWD, GUCA1B, UBE2Z, MIA3, ALKBH7, TAAR9, DYNLT4, NXF1, ARX, PON3, SEC31B, BTG4, ARMC3, TSHR, OXCT2, STOML3, NDUFA5, RAB44, MBD3L5, CERS6,
SLC39A12, CHD9NB, PCTP, H1-3, SLC45A3, HOXA2, UNG, PLAAT3, GRIN2D, HBE1, MPZ, GPCPD1, PICK1, MILR1, BYSL, HMG20B, RNASE10, PRPS1L1, STARD3, DFFA, EMX1, E2F5, TAFA1, FOXQ1, GPT,
POU6F2, SPRY4, COL15A1, VEZT, ROMO1, SLF2, OR5BS1, BBS5, NAA50, TMEM178B, KLHL28, USP24, PYROXD1, ARHGAP9, SF3A3, QRFPR, DNAJC5B, TMSB10, METAP1, PRELID2, TM2D3, LRATD2, SNW1, FAM117A, CEP128,
PSMA1, GPR119, NUDT15, SHF, S100B, TP53INP1, SCGB3A1, FARSA, ABCB1, TRIM23, RHOD, PLEKHS1, ICAM2, CEP72, S1PR3, TEP1, LTF, TET3, ST6GALNAC2, SLC17A2, SLC25A27, NANOS1, IFT80, UCP3, ROBO2,
JSRP1, ZNF354C, ARAF, PDE4A, TRAPPC6B, SNAPC5, ACMSD, CCL8, TEKT4, GPR143, PAX6, SND1, CATSPER1, F13A1, TPPP2, CNTD1, WDR64, MEIKIN, TARS2, NDUFAF1, GTF2E2, TLR5, GLI2, SMC4, CNOT8,
ATP13A4, TRAK2, CCDC28B, HSPD1, SPTLC3, PIP4P2, LETM1, IRAK1BP1, WSB1, SLC16A12, MARCKS, EXOC6, RAB5C, PITPNM3, AK8, CROT, PPP1R15B, KCNE3, PPP1R36, RPS6KA3, MTHFR, SHROOM1, PRPF18, PRR19, LARS2,
MBOAT2, FGF16, ATF6, DEFB105B, ELOVL6, SMIM47, WFDC10A, SARAF, H2BC11, POU3F1, ALKBH6, COA3, ING4, UROD, SLC22A8, RNF19A, QRFP, MYBL1, STYX, RABEP1, RNASEH1, STRADB, TP53INP2, CDC14A, LGALSL,
PRR15L, PACRGL, CDHR4, DEFB115, PHACTR1, NELL1, TLDC2, ARHGAP18, FGL2, SPAST, DPAGT1, LRAT, HAL, PITPNB, BEX4, CENPA, TOLLIP, SNCG, ZNF711, SNTN, RBM22, CD274, MKKS, TYW5, UBAP2,
SLFN11, NAALAD2, AVIL, SH3GL3, MTERF1, SUPT20HL2, PRELID1, NDUFB11, CPSF3, SRP72, FEM1C, SLC10A5, ACBD3, DEFB136, LTV1, TDRD12, STMN2, MUSK, CRYGA, LATS2, ENO2, CBX1, UGT1A6, STK16, GLB1L,
SLC22A6, SPTY2D1, PALLD, OR2L13, ADAM2, HS3ST3A1, GID4, NINJ2, USF3, TGM2, WFDC9, CMC1, CD300LD, TFPI2, LYPD6, PSMF1, ALPP, NDUFA6, FGD1, RTKN2, ANAPC7, PLPPR2, MMAB, GPR88, SLC39A2,
SNX10, DEDD, FBXW5, CHCHD5, ATP5MC3, SIAH1, TOR1AIP2, GRIA1, DPF2, NFE2L1, TSLIG3A, COL3A1, KIAA0319L, MSH4, PGBD5, SLC25A23, CFAP46, SUSD5, PPP1R27, SCAMP5, MISP, RB1CC1, IL15RA, ABCB11, ITCH,
GJA5, TPST1, GLTPD2, CCNQ, SLC35F1, ZNF462, CISD1, RNF141, IFIT3, GPR35, CLEC3B, DNPEP, TOM1, MYOF, GFRA4, TMEM182, DUX4, AQP3, RPL35, H2AP, PLEKHM1, ARSA, ZNF202, TEX38, IFIT2,
GAS2L3, ERAS, RCAN2, DPP7, RHOC, SHISAL2A, NR1D2, CSF3, CD226, TNNT2, CELA2A, VSTM2B, OTOF, COPS3, PCDHGC4, ATRAID, HM13, B3GLCT, HPX, OR4E1, FA2H, SLCO6A1, GPR156, WBP1, PPBP,
PKNOX1, TIMM9, ANGEL2, NGF, CHRNA9, HYLS1, PATE2, SLC44A4, PCK1, GPR161, MYH6, HSPB9, NTSR1, GSE1, TRIM40, PEX14, RIPK2, GLRA2, NIPSNAP3A, ULK4, ZFP3, ACBD5, BTBD10, GML, ATF7IP2,
SCARB1, ABO, IDUA, CYP8B1, SCAF1, CHIA, PLPPR4, SEMA6D, MANSC1, GABRA6, ASB14, SPATA6L, DOC2A, TARBP2, WDFY4, DMBT1, SIPA1, COQ3, KRT16, TEX9, HSPA8, LY6G6F, SGTA, SMIM9, NDEL1,
GPR155, NUDT12, GASK1B, PDPR, TRIM26, UTY, COX20, TBX4, LMTK2, OR7D4, ERBB2, SLC12A1, RECQL5, EPS8L3, HOXC9, ATG4A, STIP1, USP32, DVL2, TENT5D, FSTL1, ZNF496, PAPLN, GATAD1, ACVRL1,
BCR, ARMC7, SCN2A, TMEM179, RAB29, BDKRB2, RNF224, HPD, AWAT1, PLD3, MDGA1, CMPK2, OR9Q1, ASIC2, IL22RA2, STK26, FABP3, ADAP1, GDNF, GGT5, GLYAT, KCNK18, SHBG, VWF, WWP1,
MRTFA, ARL15, VCAM1, GTF2H3, EIF2B1, PCDHA8, CUL5, TPCN1, ABHD14A, AP4S1, RASSF9, TOGARAM1, SMYD4, GCSH, LYZ, MYBPHL, PIF1, CCL23, CYP4F3, SARS2, TMEM135, FZD4, INPP5B, SDSL, NCKAP1L,
PTPN7, MCOLN1, CCDC172, IREB2, IPO7, INPP5D, CAPN8, LRFN3, GPR4, PDZK1, CD160, EBAG9, MPND, STAP2, OR10W1, BSDC1, AMER1, SYTL5, SLC6A1, OR4L1, ZBTB48, ASB5, IRGQ, NAT9, MAPK1IP1L,
ADPGK, GMDS, FMN1, MSRA, PTRH1, SSH1, IGSF23, GNG4, ZBTB22, YPEL1, MYO5C, USP9Y, MZB1, YIPF5, MED19, WDR70, CDK2AP1, KLHL40, PRPF8, OLIG3, PRRG1, SLC22A2, OSCAR, USP53, MFN2,
CNOT6, MYL10, WDR4, LRGUK, PIRT, PRSS23, TTYH1, OR51D1, B2M, MBD6, MLH1, PMEL, KNSTRN, HMCES, LY75-CD302, RANBP2, FUNDC2, C1D, TAOK3, XRCC6, DDX39B, CNTFR, TCAP, POLR1B, PLD6,
SLC38A12, EFNA4, WDR54, PID1, STAMBPL1, CRYGN, PIPOX, ATP6V1B1, TTR, SSR2, MORC1, ACP7, TXNDC17, POMC, SLC25A19, RAD54B, FGF4, SNRPD2, PLB1, CNIH3, CRIP2, GPER1, CD79A, CCL5, CES5A,
TAS2R16, C3, OTOGL, PRR5L, HINT1, DDX18, KRT12, CMTM2, CCDC69, TTC29, OR8U3, NXPH1, ANO3, ADH7, DEFB130B, NDUFAF4, MYSM1, KICS2, RWDD4, CFAP58, DOK7, SLCO1C1, DCAF17, CSTL1, COL9A2,
MUC13, TCEAL1, ITK, NAGS, ANKDD1A, TNMD, CALCOCO2, NUDCD2, CAPRIN1, SLC4A9, SPON2, POMGNT1, FUS, MYO1F, PPP6R2, SLC1A7, DNAJB5, SPIDR, IL22, ACOT6, DHPS, LYL1, DDX27, COLQ, MAPRE3,
CUL4B, SDR39U1, ETNK1, ODAM, INTU, ALDH3A1, MTMR10, BTBD16, DDX11, CYB561, NXF3, OOSP1, OR2F2, HERC4, MOG, NAALADL1, STING1, LELP1, TRIM66, CIMIP7, GMFB, SOS1, COMTD1, PKIB, USP7,
CLSPN, EPHX2, SCN2B, C1S, SLC27A2, MYRF, FAM222B, CEP295NL, ZFP2, EVC2, KCNK9, DNAJA4, TSPAN9, RPRD2, HRC, RPN1, PTPRZ1, BCKDHA, TMEM161B, MFF, ACTL6B, EPHA2, TMEM64, CHD9, MOXD1,
DEFB121, WFDC1, EBF4, SLC7A6, SPSB2, HSPA5, ZNF579, OIT3, SBSN, PDE4C, SSTR1, PDCL2, AP5S1, HOMEZ, SPARC, TMEM134, HCAR1, STEEP1, RPL29, PRICKLE1, P2RY4, LAMC3, CYP1A2, PLA2G10, XIAP,
PPP2R5B, CENPP, PCDHGA9, MROH2A, GBP4, SLC2A2, SNED1, COTL1, RAB40B, HEATR6, CXCL16, UFM1, KRT17, DICER1, CDH26, SEPTIN12, ATP6V0B, TUFM, NPB, SPEM3, TNNI2, SAMM50, IL13RA2, OVGP1, AADAT,
SYCE1L, IFT22, NCAM2, HEYL, CHP2, SESN1, CEP57L1, MIURF, TOM1L2, SENP3, NIPAL4, THOC7, DDX60, P2RY2, ASPM, SAXO4, MAEA, SS18L2, CHST13, CCL24, CTLA4, RNF145, TRMT1L, TSEN2, FTCD,
ANTXRL, PPFIA4, FAM246A, ADAM11, XKR6, OR8K5, SLC4A3, SLC25A10, TPK1, CD69, TCAF1, NINJ1, PROCA1, KLHDC9, RPL35A, DRC9, HEATR3, GPR15LG, TMEM63C, MIOX, SEC14L5, KMT5C, ETNPPL, GNAT1, PSTK,
PCDHA1, TBXA2R, MYOCD, SLC35F2, ANXA8L1, FABP1, HEATR1, TTLL7, CFAP65, PROC, PHF14, MDN1, CCDC61, ZDHHC18, ZMYND10, OR4A47, CRACD, FBXO39, PCDHGA5, ATAD3A, GALNS, UQCC4, AMPD3, AKAP4, SPATC1,
CATSPERZ, CTDSPL2, EXT2, CXXC5, ZNF382, GPATCH2, GSDMD, AP1G1, DUSP15, TP53TG5, CREB1, CST8, ZMAT5, TMEM225, SFTPD, TENT2, CLDN25, OR4E2, ECM1, MTERF2, RBM44, AK3, CIRBP, ANKRD2, NDUFB10,
CIMIP2C, RAB4A-AS1, DDX19A, MALRD1, NISCH, GPR50, EPHX1, PLCB3, DTNA, ST20-MTHFS, PRR36, SSR3, FLYWCH2, ATPAF1, AARD, IFNGR1, EOGT, TWNK, TRIM31, BANK1, CYP39A1, SPOCD1, OR52W1, SPMIP6, PLP1,
LY86, CCNB2, RPS7, RIPPLY2, COXFA4, LSG1, HNRNPC, CCL17, RAC2, ACADL, COX6A2, SLC24A4, MTNAP1, ZFR2, GPX2, BFAR, GPR179, OTOP1, GPR85, DPF3, BNIP5, WHRN, CRIPTO3, PRR14, TMEM91,
ARHGEF5, ENTPD8, CALCB, ZNF770, GLT6D1, DNAJB4, SYTL3, MUC19, MCOLN3, ATP8B3, PRRC1, DMRT3, GET3, FAM193A, PNPLA1, CEP120, MSS51, FAT2, CSN1S1, DEFB131B, TADA3, ARPC4-TTLL3, ARG2, CTSE, GRIK5,
SH2D2A, CABCOCO1, CAAP1, NKX1-2, POFUT3, SOD2, LHX3, USP47, CLEC10A, FOXI2, TRIM28, SARDH, PLA1A, VPS35L, FBXW9, CHCHD4, SERPINA9, MARVELD1, COQ8B, ARRDC3, WARS2, CHGB, MARK3, MRPL46, RXFP4,
DENND2D, GIMAP4, PSMG4, ANGEL1, RYK, MTRES1, EXOC2, TRMT61A, GARIN1B, CENPC, MAP3K21, FAM151A, TUBB4A, NIFK, CARD11, TMEM161A, CD177, SPTBN4, HLA-DOA, AADACL3, KCNE2, VAMP5, SRPX2, ZNF488, STX17,
PTCD3, CCDC146, TTLL2, CAPN5, OR5M11, HACD3, IL1R2, NKX6-3, VTN, FASTK, MYCN, TSPYL4, GATC, TRIAP1, TRMT2A, RANBP1, TVP23C-CDRT4, PKHD1, KRTAP3-1, LYSMD3, MED20, LRRC32, TOMT, LRRC34, CASKIN1,
SYNGR3, SEZ6L2, GLT1D1, LHFPL6, GAL3ST3, KIN, KYNU, SLC11A1, SYT15, PSMC4, DUOXA2, MED13, PIAS4, SLC27A5, JTB, SHOC2, OTUB2, SEMA3A, KCTD17, ATP7B, MEDAG, MORC2, H2AC20, KCND2, MMEL1,
CBFB, SHFL, MOGAT1, FGF23, FGF1, FYCO1, WDR35, NAA10, ARHGAP4, TAGLN2, MAB21L4, TMEM259, TM2D1, ZNF263, SLC16A3, HADH, UCMA, PPP1R16A, RSPH6A, SLC28A1, HEXA, PARP16, CDPF1, FCGR2C, SPA17,
THOC2, EIF4E2, TKTL2, ZMPSTE24, CXCR2, GALNT6, SPC25, SNRPA, SLC12A6, ALKBH8, IL33, CALM1, DEGS1, AKT1, ADGRG7, PDE4D, DIAPH1, CLIC5, LMTK3, SLC15A2, VSTM4, HAO2, XAF1, KIAA1958, CLCN6,
ARMC5, H1-6, INHA, ZBTB8B, B3GNT4, PBDC1, TUBA4A, ZPBP2, PLGRKT, GAPDHS, OR2AT4, ARID5A, PNPLA2, DPP3, DGAT2L6, OSBP2, HID1, ZC3H12A, SPRY2, PDSS1, DUSP8, STX6, OR6B1, SOWAHD, SLC43A1,
PGBD1, AMBRA1, ARL5C, RIIAD1, TRAFD1, PDPK1, A1BG, GRHPR, MMP21, TDO2, OR6K3, CHPF2, IRF4, FTMT, SLC6A12, SCP2D1, GUCY2D, TBXAS1, WFDC12, L3MBTL2, SYP, ACSM1, DENND5B, CNGB3, LTN1,
FBXO40, TXNDC11, MPZL2, MAPK15, ABT1, FAM81B, FAM50B, TESMIN, PCDHA4, TMEM62, ZBTB18, AGBL2, RBSN, TOX4, SEPSECS, RIMKLB, USP48, CTAGE9, APOF, DEUP1, NR0B2, MIDN, KDM4D, H2BW1, S100A13,
S100A1, B4GALT7, ABCD2, GNPTAB, DRAM1, MTARC2, TRA2A, FDCSP, CDCA4, LIPN, SYNJ2, TYRP1, SKA2, TUBGCP6, AIFM1, SCN4A, AVPR1A, SH2D1A, SERPIND1, HNF4G, ANKHD1, CXCL6, HAS3, HEMK2, CD8A,
SPICE1, PLVAP, ADCK5, OR11A1, DRD5, POLDIP2, VMA12, TFF2, TNNC1, STX19, SLC67A2, OR56B2, POMGNT2, PITRM1, TTC39A, PDCD7, ATP8A2, SMIM22, FOXO4, TEX35, CIBAR1, ASPA, SPATA22, PALM3, AIDA,
SETSIP, LCK, SMIM30, NOL11, FOXL3, SIL1, HBQ1, SZRD1, COMT, BAIAP2L1, MUC3B, AGMO, ANKRD37, PRNP, GPRIN1, GAPT, KISS1R, NAA15, OR52M1, NTMT2, IL17RE, CHRNA2, CHRM5, MAGOHB, TMEM52,
HECA, RHOBTB1, TEX11, MMP19, CRX, ASB15, KASH5, ZNF606, KCTD2, CSF2, SPEF2, SNX17, CCDC175, LRRC55, ACTR6, EIF2B4, NDUFA10, BCCIP, MYO10, TMEM116, CDY2A, SOST, GPR65, CXCR5, TMEM69,
ZFR, RPL15, AQP12B, IL12RB1, IST1, RASL10B, KCNAB1, SH3BGRL2, KIF6, KIAA0040, SLC26A8, LRRC9, TRMT9B, CAMK4, CARMIL2, ZNF713, SRRM2, PSMD12, SLC26A9, ABCA8, CLDN1, ISCA1, MSLN, NMRK2, CCDC200,
ZCCHC7, SNX14, SUPV3L1, SLC30A3, MYZAP, PECAM1, LYPLA1, CRHBP, LRRC3B, EFCAB8, TOMM70, GNGT1, FIGN, SYNC, RMND1, DCPH1, AGBL5, PRKAR2A, PLCG1, ZSWIM4, CASP6, PRTG, KMT5B, TNFRSF11A, DRD4,
OR10J5, STYXL2, TBC1D9, SLC5A10, RXRA, RPS14, IFT57, CUL2, KDF1, CRB2, KCNS3, KLK12, RBBP8, VSIG10L, ALDH16A1, MRPS2, NLRP10, ZEB1, FOSL2, MYT1, SULT1B1, L3MBTL1, ARL8A, UBL4A, CEACAM21,
POLR1F, SPATA20, DPEP2NB, EPS8L2, TIMM10, LIN7B, MYO9B, AXDND1, OR8G3, TACR1, IWS1, GBGT1, SLC39A5, EID2B, MRPL42, SCAND3, FGGY, CCDC66, BAZ2A, SLC7A14, KLK6, OR10Z1, NPC1L1, RAET1E, KRT84,
IL1A, CIDEB, PHGDH, GNRHR, LGALS1, TXNDC8, EZH1, TEX13D, MRPS10, LRRC25, CCL19, SYDE2, ZNF395, KCNA4, ITGA6, MMS19, REXO2, ADAMTS9, PKN2, SHD, KLHL26, TLE7, CPT1A, FMOD, EXTL1,
ALDOB, IRAG1, LY6K, PCSK4, DAB2, KIF3B, DNAJC28, SLC25A3, ALDH8A1, ANKRD13A, SYCN, TMEM185B, CFAP99, RNF125, LIMA1, DACH2, GPSM3, SEM1, GRM1, CTSO, UBA3, HDGFL2, SLC37A1, CXCL10, TRMT112,
NANOS2, TMEM236, RPL22L1, CDX1, TSPAN10, PXMP4, GLT8D2, ATP6V0D2, TIRAP, BDKRB1, CATSPERB, OAZ1, MICALL2, OR4P4, CEBPE, MAGT1, PAQR8, ERBB3, ZNF106, TTC32, MTTP, RALGAPA1, CIB2, MYO1G, RPUSD2

Gene set: Rarb
retinoic acid receptor, beta. This gene encodes retinoic acid receptor beta, a member of the thyroid-steroid hormone receptor superfamily of nuclear transcriptional regulators. This receptor localizes to the cytoplasm and to subnuclear compartments. It binds retinoic acid, the biologically active form of vitamin A which mediates cellular signalling in embryonic morphogenesis, cell growth and differentiation. It is thought that this protein limits growth of many cell types by regulating gene expression. The gene was first identified in a hepatocellular carcinoma where it flanks a hepatitis B virus integration site. Alternate promoter usage and differential splicing result in multiple transcript variants. [provided by RefSeq, Mar 2014] (NCBI Entrez Gene Database, 5915)
Link: https://ncbi.nlm.nih.gov/gene/218772
